STOML3
Homo sapiens, miEAA, miRTarBase mature

microRNAs (33):
- hsa-miR-7111-5p
- hsa-miR-376c-5p
- hsa-miR-96-5p
- hsa-miR-6870-5p
- hsa-miR-4736
- hsa-miR-7150
- hsa-miR-1271-5p
- hsa-miR-5010-5p
- hsa-miR-4657
- hsa-miR-8056
- hsa-miR-1207-5p
- hsa-miR-92a-2-5p
- hsa-miR-4752
- hsa-miR-5698
- hsa-miR-4728-5p
- hsa-miR-4723-5p
- hsa-miR-4763-3p
- hsa-miR-376b-5p
- hsa-miR-6883-5p
- hsa-miR-625-5p
- hsa-miR-4665-5p
- hsa-miR-149-3p
- hsa-miR-4447
- hsa-miR-4472
- hsa-miR-4491
- hsa-miR-6785-5p
- hsa-miR-6825-5p
- hsa-miR-1275
- hsa-miR-3665
- hsa-miR-3691-5p
- hsa-miR-4525
- hsa-miR-4764-5p
- hsa-miR-182-5p
